methylenetetrahydrofolate reductase (NADPH) activity
Macaca mulatta, Gene Ontology annotations

Catalysis of the reaction: (6S)-5-methyl-5,6,7,8-tetrahydrofolate + NADP+ = (6R)-5,10-methylene-5,6,7,8-tetrahydrofolate + NADPH + H+.

Identifier: GO:0106313
Parent terms: is a methylenetetrahydrofolate reductase [NAD(P)H] activity
Aspect: molecular function
Evidence codes: IEA electronic annotation

Genes annotated directly (1):
- MTHFR (methylenetetrahydrofolate reductase): enables, IEA
